# L-DOPA receptor activity

Organism: Gallus gallus
Source: Gene Ontology annotations
Aspect: molecular function
Evidence codes: IBA biological aspect of ancestor; IEA electronic annotation

Combining with L-DOPA to initiate a change in cell activity. L-DOPA is the modified amino acid (2S)-2-amino-3-(3,4-dihydroxyphenyl) propanoic acid, and is the precursor to dopamine, norepinephrine (noradrenaline) and epinephrine.

Genes annotated directly (1):
- GPR143 (G protein-coupled receptor 143): enables, IBA; IEA

Identifier: GO:0035643
Synonyms: L-beta-(3,4-Dihydroxyphenyl)alanine receptor activity
Parent terms: is a neuropeptide receptor activity
